Organism: Homo sapiens
Source: Enrichr library DisGeNET
Set type: genes associated with a disease
Resource: https://www.disgenet.org

Genes (1831):
A1CF, A2M, AAAS, AAVS1, ABCA1, ABCA4, ABCB1, ABCC11, ABCC2, ABCC3, ABCC4, ABCC5, ABCC6, ABCC8, ABCG2, ABO, ACAN, ACE, ACKR3, ACOXL, ACP1, ACP5, ACR, ACSBG1, ACTN1,
ADA, ADA2, ADAD1, ADAM11, ADAM15, ADAM17, ADAM8, ADAMTS12, ADAMTS3, ADAMTS4, ADAMTS5, ADAMTS7, ADAMTS9, ADGRE5, ADI1, ADIPOQ, ADIPOR1, ADIPOR2, ADM, ADORA2A, ADRA1A, ADRA2B, ADRB2, ADRB3, ADRM1,
AFF3, AFP, AGBL2, AGER, AGPAT1, AGXT2, AHR, AHSA1, AICDA, AIF1, AIMP1, AIMP2, AIRE, AKIRIN2, AKR1B10, AKT1, ALB, ALCAM, ALDH1A1, ALDH1A2, ALDH1A3, ALOX12, ALOX15, ALOX5, AMPD1,
ANG, ANGPT1, ANGPT2, ANGPTL4, ANKH, ANKRD55, ANP32B, ANPEP, ANXA1, ANXA3, ANXA5, AP4B1-AS1, APC, APOA1, APOA2, APOB, APOE, APOM, APP, AR, ARC, AREG, ARG2, ARHGEF2, ARHGEF7,
ARID5B, ARL15, ARMH1, ARRB1, ARSD, ASB15, ASCC1, ASF1A, ASIC1, ASIC3, ASIP, ASPA, ASPM, ASPN, ASXL1, ATAT1, ATF2, ATF7IP, ATG5, ATIC, ATM, ATN1, ATP1A1, ATP6V1G2, ATP6V1G2-DDX39B,
AURKA, B3GAT1, B3GNT2, B3GNT9, B4GALT7, BACH2, BAG6, BAIAP2L1, BAK1, BANK1, BATF, BAX, BBC3, BCAR1, BCL2, BCL2A1, BCL2L1, BCL2L11, BCL3, BCL6, BCR, BDKRB2, BDNF, BECN1, BGLAP,
BGN, BHLHE41, BIRC5, BLK, BLNK, BLTP1, BLTP3A, BLZF1, BMAL1, BMAL2, BMP2, BMP4, BMP5, BMP6, BMS1P20, BMX, BPI, BRAF, BRD2, BRD3, BRD4, BRS3, BSG, BST1, BTF3P11,
BTG2, BTG3, BTK, BTLA, BTNL2, BW54, C1QTNF6, C2, C2-AS1, C3, C4A, C4B, C4B_2, C5, C5AR1, C6orf47, CA1, CA13, CA2, CA3, CABIN1, CACNA1S, CALB1, CALCRL, CALD1,
CALM1, CALM2, CALM3, CALR, CARD8, CASC3, CASP1, CASP3, CASP5, CASP7, CASP8, CAST, CAT, CAV2, CBLL2, CCDC26, CCHCR1, CCL13, CCL17, CCL18, CCL2, CCL20, CCL21, CCL22, CCL23,
CCL25, CCL26, CCL27, CCL28, CCL3, CCL3L1, CCL4, CCL4L1, CCL4L2, CCL5, CCL7, CCL8, CCN1, CCN2, CCN6, CCNA2, CCNB1, CCND1, CCND3, CCR1, CCR10, CCR2, CCR3, CCR4, CCR5,
CCR6, CCR9, CCRL2, CCT3, CD14, CD160, CD163, CD19, CD1D, CD2, CD209, CD226, CD244, CD247, CD248, CD27, CD274, CD276, CD28, CD34, CD38, CD3E, CD4, CD40, CD40LG,
CD44, CD47, CD5, CD55, CD58, CD59, CD6, CD63, CD68, CD69, CD70, CD79A, CD80, CD82, CD83, CD84, CD86, CD8A, CDC42, CDC42EP1, CDH11, CDK1, CDK10, CDK2, CDK4,
CDK5, CDK5RAP2, CDK6, CDKN1A, CDKN1B, CDKN2A, CDKN2C, CDKN2D, CDKN3, CDR3, CDSN, CEBPB, CEBPD, CEMIP, CEP89, CFB, CFDP1, CFH, CFLAR, CFTR, CHAT, CHD7, CHEK2, CHGA, CHI3L1,
CHID1, CHKA, CHST3, CHUK, CIAO1, CIB1, CIC, CIITA, CILP, CISH, CIZ1, CLEC10A, CLEC12A, CLEC16A, CLEC1B, CLEC4A, CLEC5A, CLEC6A, CLEC7A, CLIC1, CLN8, CLOCK, CLSTN2, CLTA, CLU,
CLYBL, CMKLR1, CNNM3-DT, CNR1, CNR2, CNTFR, CNTN2, CNTRL, COG6, COL11A2, COL18A1, COL2A1, COMP, COPB2, COTL1, COX5A, COX8A, COXFA4L2, CP, CPAP, CPB1, CPOX, CPQ, CR1, CR2,
CRABP1, CRABP2, CREB1, CREBRF, CRH, CRHR1, CRHR2, CRIPTO, CRIPTO3, CRISP2, CRK, CRP, CRYGD, CSE1L, CSF1, CSF1R, CSF2, CSF2RA, CSK, CSNK2B, CSRP1, CST3, CTHRC1, CTIF, CTLA4,
CTRB1, CTSB, CTSD, CTSK, CTSL, CTSS, CUL1, CX3CL1, CX3CR1, CXADR, CXCL1, CXCL10, CXCL11, CXCL12, CXCL13, CXCL16, CXCL2, CXCL6, CXCL8, CXCL9, CXCR1, CXCR2, CXCR3, CXCR4, CXCR5,
CXCR6, CYB5A, CYBB, CYCS, CYLD, CYP19A1, CYP1A2, CYP26A1, CYP2B6, CYP2C19, CYP2D6, CYP3A5, CYP7B1, DAXX, DBA2, DCC, DCLRE1C, DCTN6, DDAH1, DDAH2, DDIT4, DDR2, DDX19A, DDX39A, DDX39B,
DDX46, DDX6, DECR1, DEDD, DEFA1, DEFA3, DEK, DES, DHFR, DHODH, DHX16, DHX32, DHX40, DICER1, DKK1, DKK2, DLEU7, DLL1, DNAJA2, DNAJB4, DNAJB6, DNAJC14, DNAJC2, DNASE1L3, DNASE2,
DNER, DNMT1, DPP4, DR1, DUSP1, DUSP6, E2F1, E2F2, EBAG9, EBF3, EBI3, EBNA1BP2, EBP, EDA, EDN1, EDNRA, EDNRB, EFEMP2, EFNB1, EFNB2, EGF, EGFL8, EGFR, EGLN1, EGR1,
EGR2, EHMT2, EIF4EBP1, EIF4EBP2, ELANE, ELAVL1, ELF3, ELMO1, EMCN, EMD, ENG, ENGASE, ENO1, ENOX1, ENPP1, ENPP2, EPAS1, EPHA1, EPHA3, EPHB1, EPHB2, ERBB2, EREG, ERG, ERV3-1,
ERVK-10, ERVK-18, ERVK-19, ERVK-21, ERVK-24, ERVK-25, ERVK-7, ERVK-8, ERVK-9, ERVW-1, ERVW-4, ESR1, ESR2, ETFA, ETS1, ETS2, EXOC4, EXT1, EZH2, F13A1, F13B, F2, F2R, F2RL1, F3,
F9, FABP3, FADD, FADS2, FAM107A, FAM167A, FAM215A, FAS, FASLG, FAT1, FCAR, FCER2, FCGR1A, FCGR2A, FCGR2B, FCGR2C, FCGR3A, FCGR3B, FCGRT, FCN1, FCRL3, FCRL4, FCRLA, FGB, FGF1,
FGF13, FGF2, FGF4, FGF7, FGFR1, FHL1, FHL2, FKBP5, FLACC1, FLG, FLNB, FLT1, FLT3LG, FLT4, FN1, FOLR2, FOS, FOSB, FOXC1, FOXJ1, FOXO1, FOXO3, FOXO4, FOXP3, FPGS,
FPR2, FRZB, FSCN1, FSTL1, FTL, FUT4, G0S2, G3BP1, GABBR1, GABPA, GADD45A, GADD45B, GAPDH, GART, GAS6, GATA3, GC, GCG, GCK, GCLC, GCY, GDE1, GDF15, GDF5, GDNF,
GDPD5, GFAP, GGH, GH1, GHRL, GIN1, GLB1, GLI1, GLS, GNA12, GNE, GNL1, GORASP1, GPANK1, GPC1, GPI, GPR15, GPR42, GPRC5A, GPSM3, GPT, GPX2, GRAP2, GREM1, GRHL3,
GRIK4, GRK1, GRK2, GRK5, GRK6, GRN, GRP, GSDMB, GSDME, GSN, GSTK1, GSTM1, GSTM2, GSTP1, GSTT1, GUSB, GZMA, GZMB, H19, H3P44, HAGH, HAMP, HAPLN1, HARS1, HARS2,
HAS1, HAS3, HAVCR1, HAVCR2, HCG17, HCG18, HCG20, HCG21, HCG22, HCG23, HCG27, HCLS1, HDAC1, HDAC3, HDAC5, HDAC9, HEXA, HEXB, HFE, HGF, HIF1A, HLA-A, HLA-B, HLA-C, HLA-DMA,
HLA-DMB, HLA-DOA, HLA-DOB, HLA-DPA1, HLA-DPB1, HLA-DPB2, HLA-DQA1, HLA-DQA2, HLA-DQB1, HLA-DQB2, HLA-DRA, HLA-DRB1, HLA-DRB3, HLA-DRB4, HLA-DRB5, HLA-DRB6, HLA-E, HLA-G, HLA-P, HMGB1, HMGCR, HMOX1, HNRNPA2B1, HNRNPC, HNRNPDL,
HOTAIR, HOXA5, HOXB2, HOXC6, HOXD1, HOXD10, HOXD11, HOXD13, HOXD4, HOXD8, HOXD9, HP, HPGDS, HPLH1, HPRT1, HPSE, HRH4, HSD11B1, HSD11B2, HSD17B1, HSD17B8, HSP90B1, HSPA14, HSPA1L, HSPA4,
HSPA8, HSPB3, HSPB8, HSPD1, HT, HTD2, HTR2A, HTRA1, HYAL2, IBSP, ICA1, ICAM1, ICAM3, ICOS, ICOSLG, IDDM7, IDDM8, IDO1, IFI27, IFI35, IFI44, IFIH1, IFNA1, IFNA13, IFNB1,
IFNG, IFNGR1, IFNGR2, IFNL1, IFNLR1, IGAN1, IGF1, IGF1R, IGF2, IGFBP3, IGFBP4, IGFBP5, IGHA1, IGHG3, IGHV1-69, IGHV3-69-1, IGHV3OR16-7, IGKC, IGKV1D-8, IGKV2-29, IGKV3-20, IGKV3D-15, IHH, IKBKB, IKBKE,
IKZF3, IL10, IL10RA, IL10RB, IL11, IL12A, IL12B, IL13, IL15, IL16, IL17A, IL17B, IL17C, IL17D, IL17F, IL17RA, IL18, IL18BP, IL18R1, IL18RAP, IL19, IL1A, IL1B, IL1R1, IL1RN,
IL2, IL20, IL21, IL21R, IL22, IL23A, IL23R, IL24, IL26, IL27, IL27RA, IL2RA, IL2RB, IL2RG, IL3, IL32, IL33, IL34, IL36B, IL37, IL4, IL4R, IL5, IL5RA, IL6,
IL6R, IL6ST, IL7, IL7R, IL9, IL9R, ILF3, INHBA, INPP5D, INS, IP6K3, IRAK1, IRF1, IRF3, IRF4, IRF5, IRF8, IRX1, ISG15, ISG20, ISL1, ISYNA1, ITCH, ITGA1, ITGA2,
ITGA4, ITGA6, ITGA9, ITGAL, ITGAV, ITGAX, ITGB1, ITGB2, ITPR2, ITPR3, IVNS1ABP, JAG1, JAK1, JAM3, JAZF1, JUN, JUNB, JUND, KANK4, KAT5, KCNA3, KCNMA1, KDM1A, KDR, KIF5A,
KIR2DL1, KIR2DL2, KIR2DL3, KIR2DL5A, KIR2DL5B, KIR2DS1, KIR2DS2, KIR2DS5, KIR3DL2, KITLG, KL, KLF12, KLF15, KLF2, KLK1, KLK3, KLRB1, KLRC1, KLRC2, KLRC4-KLRK1, KLRD1, KLRK1, KNG1, KPNA1, KPNA2,
KRT16, KRT20, KRT7, KRTAP5-9, LAIR1, LAIR2, LAMC2, LAMP3, LANCL1, LBH, LCAT, LCE3B, LCE3C, LCN2, LCP2, LDLR, LECT2, LEP, LGALS1, LGALS2, LGALS3, LGALS3BP, LGALS8, LGALS9, LHX2,
LIF, LIG4, LILRA2, LILRA3, LILRB1, LILRB2, LINC-ROR, LINC00243, LINC00824, LINC01104, LINC01193, LINC02210-CRHR1, LINC02571, LNPEP, LOC100506248, LOC102723407, LOC102723996, LOC102724971, LOC105369230, LOC105379528, LOC390714, LPA, LPAR1, LPAR2, LPAR3,
LRAT, LRG1, LRIT1, LRP1, LRP2, LRP6, LRPAP1, LRPPRC, LRRC18, LSP1, LST1, LTA, LTB, LTB4R, LTB4R2, LTBR, LTC4S, LVRN, LY6G5C, LY6G6C, LY6G6F, LY6G6F-LY6G6D, LY96, LYZ, MAB21L2,
MACIR, MAGEE1, MAGI3, MAL, MALT1, MAP2K1, MAP2K4, MAP2K7, MAP3K11, MAP3K2, MAP3K3, MAP3K5, MAP3K7, MAP4K3, MAPK1, MAPK13, MAPK14, MAPK3, MAPK8, MAPK9, MARCKS, MARCO, MARK2, MASP2, MBD4,
MBL2, MBL3P, MBP, MCAM, MCCD1, MCL1, MCM8, MDC1, MDGA2, MDK, MDM2, MECP2, MED27, MEFV, MET, MGARP, MGAT5, MIA, MIA3, MICA, MICB, MIF, MIF-AS1, MIP, MIR10A,
MIR1246, MIR126, MIR132, MIR140, MIR143, MIR146A, MIR155, MIR155HG, MIR16-1, MIR17HG, MIR181D, MIR18A, MIR19B1, MIR203A, MIR21, MIR210, MIR219A2, MIR22, MIR221, MIR223, MIR23B, MIR27A, MIR301A, MIR30A, MIR323A,
MIR338, MIR346, MIR34A, MIR34B, MIR451A, MIR4764, MIR499A, MIR522, MIR650, MIR7-3HG, MITF, MMEL1, MMP1, MMP10, MMP12, MMP13, MMP14, MMP15, MMP16, MMP17, MMP19, MMP2, MMP20, MMP25, MMP3,
MMP8, MMP9, MMRN1, MOBP, MOG, MOK, MON2, MPG, MPO, MPP1, MRC1, MRE11, MRPL17, MS4A1, MSH2, MSH3, MSH5, MSH5-SAPCD1, MSH6, MSRA, MT-CO1, MT-CO2, MT-ND1, MTCO2P12, MTHFR,
MTNR1B, MTR, MTRR, MTX1, MUC1, MUC2, MUC22, MUC4, MUC5AC, MUL1, MYC, MYCN, MYD88, MYDGF, MYO9B, N4BP1, NAA25, NAF1, NAMPT, NAT2, NCAM1, NCF1, NCF2, NCF4, NCKIPSD,
NCOA5, NDUFS3, NEDD9, NELFCD, NELFE, NELL1, NFAT5, NFATC1, NFATC2, NFE2L2, NFKB1, NFKBIA, NFKBIE, NFKBIL1, NGF, NHS, NKAP, NKAPL, NLRP1, NLRP3, NLRP6, NME1, NOD1, NOD2, NOLC1,
NOS1, NOS2, NOS3, NOTCH1, NOTCH3, NOTCH4, NOX4, NPAS2, NPC2, NPHS2, NPPB, NPSR1, NR1I2, NR1I3, NR1I4, NR2F1, NR3C1, NR4A1, NR4A2, NR4A3, NRIP1, NRM, NRP1, NTN1, NXF1,
OA25, OAZ1, ODC1, ODF1, OLIG3, OLR1, OR2AG1, OR5V1, ORAI1, ORMDL3, OS9, OSCAR, OSCP1, OSM, OSMR, P2RX7, P4HB, PADI2, PADI3, PADI4, PADI6, PAEP, PAFAH1B1, PAK1, PAK3,
PAM, PAPOLA, PARD6A, PARP1, PAX5, PBX2, PCNA, PCSK1, PCSK6, PCYT1A, PDC, PDCD1, PDCD1LG2, PDCD5, PDE2A, PDE3A, PDE4A, PDE4D, PDE7A, PDGFD, PDGFRA, PDIA3, PDLIM4, PDLIM7, PDPN,
PDS5A, PEBP1, PECAM1, PER2, PERP, PF4, PFKFB3, PGAP1, PGBD1, PGF, PGR, PHACTR3, PHF19, PHRF1, PHTF1, PIGR, PIK3CA, PIK3CB, PIK3CD, PIK3CG, PIK3R2, PIK3R3, PIN1, PKD1, PKN1,
PLA2G10, PLA2G1B, PLA2G2A, PLA2G4A, PLAAT4, PLAT, PLAU, PLB1, PLCL2, PLD4, PLEK, PLG, PML, PNPLA2, POLD1, POLDIP2, POLG2, POLR1HASP, POMC, PON1, POU2F1, POU3F1, PPARA, PPARD, PPARG,
PPARGC1B, PPBP, PPIA, PPIL4, PPP1R10, PPP1R15A, PPP1R1A, PPP3CA, PPT2, PPT2-EGFL8, PRAM1, PRAP1, PRCP, PRDM1, PRDX2, PRDX3, PRDX5, PRDX6, PRELP, PRF1, PRG4, PRKCH, PRKCQ, PRKCZ, PRKN,
PRL, PRMT5, PROC, PRRC2A, PRRT1, PRRT2, PRSS2, PRSS55, PRTN3, PSC, PSG5, PSMA4, PSMB5, PSMB8, PSMB8-AS1, PSMB9, PSMD12, PSMD7, PSMD9, PSORS1C1, PSS, PSTPIP1, PTBP1, PTEN, PTGER2,
PTGER4, PTGES, PTGS1, PTGS2, PTH, PTHLH, PTK2, PTK2B, PTMA, PTMAP4, PTN, PTPN11, PTPN2, PTPN22, PTPN6, PTPRC, PTPRJ, PTPRK, PTPRT, PTPRVP, PTX3, PWAR1, PXK, PYCARD, QPCT,
QTGAL, RA10, RAB14, RAB27A, RAB3GAP1, RAB8A, RABEP1, RABEPK, RABGEF1, RAC1, RAC2, RAD51B, RAF1, RAG1, RAG2, RAMAC, RAMP2, RAP1A, RAP2A, RAPH1, RARA, RARB, RARG, RARRES2, RASGRF1,
RASGRP1, RB1, RBL2, RBM45, RBP2, RBPJ, RBPJP4, RCAN1, RCHY1, RECK, REG1A, REL, REL-DT, RELA, RET, RETN, REV3L, REXO1, RFC1, RGMB, RGS12, RHO, RIGI, RIMS2, RIPOR2,
RMC1, RNASE3, RNF19A, RNF2, RNF5, RNU1-1, RNU1-4, ROBO3, ROPN1L, RORC, RPL17, RPP14, RPS12P4, RPS18, RPS19, RPS4X, RPS6KA3, RPS6KA4, RPSA, RSBN1, RSPO2, RTKN2, RUNX1, RUNX1T1, RUNX2,
S100A1, S100A4, S100A6, S100A8, S100A9, S100B, S1PR1, S1PR2, S1PR3, SAA1, SAA2, SAA3P, SAA@, SAAL1, SACM1L, SAR1A, SARDH, SAT1, SCD5, SCG2, SCLY, SDC1, SDC2, SDC3, SDS,
SEC14L2, SELE, SELENOS, SELL, SELP, SEMA3C, SEMA4A, SEMA4D, SEMA6A, SENP1, SERPINA1, SERPINC1, SERPINE1, SERPINF1, SERPINF2, SERPINH1, SESN2, SETD2, SF3B1, SFRP1, SFRP5, SFTPD, SGSM3, SH2B3, SH2D1A,
SH3BP2, SHBG, SHCBP1, SHH, SIGIRR, SIGLEC1, SIGLEC9, SIRT1, SIRT6, SKIC2, SLAMF1, SLC11A1, SLC12A9, SLC16A3, SLC16A4, SLC19A1, SLC22A1, SLC22A4, SLC22A5, SLC25A12, SLC2A3, SLC3A2, SLC44A4, SLC51A, SLC51B,
SLC52A1, SLC52A2, SLC5A5, SLC5A7, SLC60A2, SLC6A11, SLC7A4, SLC7A9, SLCO1C1, SLCO6A1, SLIT3, SLURP1, SMAD3, SMG1, SMS, SMTNL2, SNAI2, SNAPIN, SNCA, SOAT1, SOCS1, SOCS2, SOCS3, SOD1, SOD2,
SOD3, SOS1, SP1, SPA17, SPAG11A, SPAG11B, SPAG16, SPATA2, SPESP1, SPP1, SPRED2, SPRY2, SPSB1, SPZ1, SRC, SRF, SRY, SSB, SSRP1, SST, SSTR4, ST3GAL5, ST6GALNAC5, STAG1, STAT1,
STAT3, STAT4, STAT5A, STAT5B, STAT6, STC2, STEAP4, STRA6, STS, STXBP6, SULT2A1, SUMO1, SUMO2, SUMO3, SUMO4, SUOX, SYNGAP1, SYNGR1, SYT1, SYVN1, TAB2, TAC1, TACR1, TACR2, TACR3,
TADA1, TAGAP, TAL1, TANK, TAP1, TAP2, TAPBP, TARP, TAT, TBC1D9, TBX1, TBX21, TBX3, TBX5, TCF19, TEC, TEK, TELO2, TERF2IP, TERT, TET2, TF, TFPI2, TGFA, TGFB1,
TGFB2, TGFB3, TGFBI, TGFBR1, TGIF1, TGM1, TGM2, TH, THBD, THBS1, THNSL2, TIA1, TICAM2, TIE1, TIMD4, TIMP1, TIMP2, TIMP3, TINAGL1, TIPARP, TIRAP, TLE3, TLR1, TLR2, TLR3,
TLR4, TLR5, TLR7, TLR8, TLR9, TM7SF2, TMED7, TMED7-TICAM2, TMEM187, TMPO, TMPRSS11D, TNC, TNF, TNFAIP2, TNFAIP3, TNFRSF10A, TNFRSF10B, TNFRSF11A, TNFRSF11B, TNFRSF13C, TNFRSF14, TNFRSF17, TNFRSF18, TNFRSF1A, TNFRSF1B,
TNFRSF25, TNFRSF6B, TNFRSF8, TNFRSF9, TNFSF10, TNFSF11, TNFSF12, TNFSF12-TNFSF13, TNFSF13, TNFSF13B, TNFSF14, TNFSF15, TNFSF4, TNFSF9, TNIP1, TNP1, TNPO3, TNXB, TOP2B, TP53, TP63, TPD52, TPI1, TPMT, TPSAB1,
TPT1, TRA, TRAC, TRAF1, TRAF3IP2, TRAF5, TRAF6, TRAJ60, TRAP, TRAV5, TRAV6, TRB, TRBC1, TRBC2, TRBV16, TRBV2, TRBV20-1, TRBV20OR9-2, TRBV6-7, TREM1, TREM2, TREX1, TRG, TRGC1, TRGV3,
TRIM10, TRIM15, TRIM16, TRIM21, TRIM26, TRIM31, TRIM31-AS1, TRIM38, TRIM39, TRIM39-RPP21, TRIM40, TRPC1, TRPC5, TRPV1, TRPV2, TSBP1, TSC22D3, TSLP, TSPAN33, TTN, TXN, TXNDC5, TXNIP, TXNRD1, TYK2,
TYMP, TYMS, TYROBP, UBA7, UBASH3A, UBE2L3, UBTF, UCN, UCN2, UCN3, UGCG, UHRF1, UNC5B, UNC5C, UQCC2, URGCP, URI1, USO1, USP14, VARS1, VARS2, VCAM1, VDR, VEGFA, VEGFC,
VEGFD, VIL1, VIM, VIP, VIPR1, VPREB1, VPS37C, VPS51, VPS52, VSIG4, VSTM1, VTCN1, VTN, VWA7, VWF, WARS1, WARS2, WDFY4, WDR11, WDR27, WG, WHR1, WIF1, WNK1, WNT1,
WNT10B, WNT2, WNT5A, XBP1, XBP1P1, XCL1, XIAP, XPR1, XRCC1, YME1L1, YWHAE, YWHAZ, ZAP70, ZBTB16, ZBTB22, ZBTB7A, ZC3HC1, ZCCHC2, ZDHHC2, ZFAS1, ZFP36, ZFP42, ZFYVE9, ZKSCAN4, ZNF292,
ZNF302, ZNF334, ZNF423, ZNF644, ZNRD2, ZSCAN26

Set: Rheumatoid Arthritis
